Organism: Caenorhabditis elegans
Source: Alliance of Genome Resources disease annotations
Evidence codes: IEA electronic annotation

Associated genes (1):
- let-2 (Collagen alpha-2(IV) chain): implicated via orthology, IEA based on COL4A4 (Hsa)

Disease: benign familial hematuria
A urinary system disease characterized by the presence of blood in the urine, thinning of the glomerular basement membrane and normal renal function that has material basis in heterozygous mutation in the COL4A3 gene or the COL4A4 gene on chromosome 2q36.3.
Identifier: DOID:0111365
Synonyms: BFH; familial hematuria; MICROSCOPIC HEMATURIA; Thin-Basement-Membrane Nephropathy; thin membrane nephropathy; TMN
Parent terms: is a autosomal dominant disease; is a Hematuria
